dynein light intermediate chain binding
Saccharomyces cerevisiae S288C, Gene Ontology annotations

Binding to a light intermediate chain of the dynein complex.

Identifier: GO:0051959
Parent terms: is a protein binding
Aspect: molecular function
Evidence codes: IBA biological aspect of ancestor; IEA electronic annotation

Genes annotated directly (1):
- DYN1 (dynein heavy chain): enables, IEA; IBA
